# Neuroinflammation

Organism: Homo sapiens
Source: Harmonizome dataset WikiPathways Pathways 2024
Set type: pathway
Association: protein-pathway associations from curated pathways
Measurement: association by literature curation

Genes (13):
- ASCC1 (activating signal cointegrator 1 complex subunit 1)
- CHUK (component of inhibitor of nuclear factor kappa B kinase complex)
- FOS (Fos proto-oncogene, AP-1 transcription factor subunit)
- JUN (Jun proto-oncogene, AP-1 transcription factor subunit)
- MAPK14 (mitogen-activated protein kinase 14)
- MAPK8 (mitogen-activated protein kinase 8)
- MT-CO1 (mitochondrially encoded cytochrome c oxidase I)
- MT-CO2 (mitochondrially encoded cytochrome c oxidase II)
- MTOR (mechanistic target of rapamycin kinase)
- NFKBIA (NFKB inhibitor alpha)
- NOS2 (nitric oxide synthase 2)
- RELA (RELA proto-oncogene, NF-kB subunit)
- TLR4 (toll like receptor 4)

Link: https://www.wikipathways.org/pathways/WP4919.html
